U2AF complex
Canis lupus familiaris, Gene Ontology annotations

A heterodimeric protein complex consisting of conserved large and small U2AF subunits that contributes to spliceosomal RNA splicing by binding to consensus sequences at the 3' splice site. U2AF is required to stabilize the association of the U2 snRNP with the branch point.

Identifier: GO:0089701
Synonyms: U2 accessory factor; U2AF
Parent terms: is a nuclear protein-containing complex
Aspect: cellular component
Evidence codes: IBA biological aspect of ancestor; IEA electronic annotation

Genes annotated directly (2):
- SF1 (splicing factor 1): part of, IEA
- U2AF2 (U2 small nuclear RNA auxiliary factor 2): part of, IBA; IEA

Genes annotated directly: part of, IEA; IBA (4):
U2AF1, U2AF1L4, A0A8I3PG39, ZRSR2
